# CAMSAP family (CAMSAP)

Organism: Homo sapiens
Source: HGNC gene groups

References: PMID:19508979.

Members (3):
- CAMSAP3 (calmodulin regulated spectrin associated protein family member 3)
- CAMSAP1 (calmodulin regulated spectrin associated protein 1)
- CAMSAP2 (calmodulin regulated spectrin associated protein family member 2)

Identifier: HGNC group 1812
